muscle cell of abdominal 5 ventral oblique muscle 4
Drosophila melanogaster, FlyBase phenotype annotations (phenotypic class, or the anatomical structure affected)

Any muscle cell (FBbt:00005074) that is part of some abdominal 5 ventral oblique muscle 4 (FBbt:00058649).

Identifier: FBbt:00000840
Synonyms: A5 VO4 cell
Parent terms: is a muscle cell of ventral oblique muscle 4; part of abdominal 5 ventral oblique muscle 4

Genes whose perturbation gives this phenotype (2):
- LanA (Laminin A): LanA<9-32> (embryonic stage) PMID:7781902
- shakB (shaking B): shakB<11> PMID:10079511; shakB<2> PMID:10079511
